Organism: Drosophila melanogaster
Source: Alliance of Genome Resources disease annotations
Evidence codes: IEA electronic annotation

Associated genes (1):
- Mks1: implicated via orthology, IEA based on MKS1 (Hsa)

Disease: Joubert Syndrome 28
A Joubert syndrome that has material basis in homozygous or compound heterozygous mutation in the MKS1 gene on chromosome 17q23.
Identifier: DOID:0110997
Synonyms: JBTS28
Parent terms: is a Joubert syndrome; is a intellectual disability
